Organism: Homo sapiens
Source: Enrichr library Rare Diseases AutoRIF Gene Lists
Set type: genes associated with a disease
Resource: https://amp.pharm.mssm.edu/geneshot/

Genes (89):
- FGF2 (fibroblast growth factor 2)
- C3 (complement C3)
- NPC1 (NPC intracellular cholesterol transporter 1)
- PCNA (proliferating cell nuclear antigen)
- IL10 (interleukin 10)
- BAX (BCL2 associated X, apoptosis regulator)
- HCRT (hypocretin neuropeptide precursor)
- CD68 (CD68 molecule)
- CDK5R1 (cyclin dependent kinase 5 regulatory subunit 1)
- FAS (Fas cell surface death receptor)
- GPT (glutamic--pyruvic transaminase)
- PRKN (parkin RBR E3 ubiquitin protein ligase)
- GAP43 (growth associated protein 43)
- GFRA1 (GDNF family receptor alpha 1)
- BDNF (brain derived neurotrophic factor)
- ANG (angiogenin)
- ROCK1 (Rho associated coiled-coil containing protein kinase 1)
- SLC2A1 (solute carrier family 2 member 1)
- TTPA (alpha tocopherol transfer protein)
- CACNA1C (calcium voltage-gated channel subunit alpha1 C)
- IFT20 (intraflagellar transport 20)
- PTK2 (protein tyrosine kinase 2)
- MKI67 (marker of proliferation Ki-67)
- TBR1 (T-box brain transcription factor 1)
- PAX2 (paired box 2)
- COL6A1 (collagen type VI alpha 1 chain)
- TNF (tumor necrosis factor)
- ENO1 (enolase 1)
- NOS1 (nitric oxide synthase 1)
- CD40 (CD40 molecule)
- CASP8 (caspase 8)
- DAG1 (dystroglycan 1)
- TG (thyroglobulin)
- SRC (SRC proto-oncogene, non-receptor tyrosine kinase)
- RAG1 (recombination activating 1)
- PPARGC1A (PPARG coactivator 1 alpha)
- NES (nestin)
- SPHK2 (sphingosine kinase 2)
- ENO2 (enolase 2)
- ETV1 (ETS variant transcription factor 1)
- FGFR1 (fibroblast growth factor receptor 1)
- GABBR2 (gamma-aminobutyric acid type B receptor subunit 2)
- CHL1 (cell adhesion molecule L1 like)
- NTS (neurotensin)
- CR2 (complement C3d receptor 2)
- IGF1R (insulin like growth factor 1 receptor)
- APOE (apolipoprotein E)
- TLR3 (toll like receptor 3)
- SPHK1 (sphingosine kinase 1)
- CCL2 (C-C motif chemokine ligand 2)
- FOS (Fos proto-oncogene, AP-1 transcription factor subunit)
- CASP1 (caspase 1)
- C9 (complement C9)
- RET (ret proto-oncogene)
- CCR2 (C-C motif chemokine receptor 2)
- CA3 (carbonic anhydrase 3)
- GPI (glucose-6-phosphate isomerase)
- BCL2L11 (BCL2 like 11)
- AIF1 (allograft inflammatory factor 1)
- PLG (plasminogen)
- FYN (FYN proto-oncogene, Src family tyrosine kinase)
- VAMP2 (vesicle associated membrane protein 2)
- GRP (gastrin releasing peptide)
- GABBR1 (gamma-aminobutyric acid type B receptor subunit 1)
- IL6 (interleukin 6)
- CA1 (carbonic anhydrase 1)
- TLR9 (toll like receptor 9)
- ICAM1 (intercellular adhesion molecule 1)
- CR1 (complement C3b/C4b receptor 1 (Knops blood group))
- FXN (frataxin)
- CDK5 (cyclin dependent kinase 5)
- MIP (major intrinsic protein of lens fiber)
- TAC1 (tachykinin precursor 1)
- MSTN (myostatin)
- CXCL12 (C-X-C motif chemokine ligand 12)
- CD59 (CD59 molecule (CD59 blood group))
- GFAP (glial fibrillary acidic protein)
- GHSR (growth hormone secretagogue receptor)
- P2RX7 (purinergic receptor P2X 7)
- FASN (fatty acid synthase)
- GDNF (glial cell derived neurotrophic factor)
- CD14 (CD14 molecule)
- CXCR4 (C-X-C motif chemokine receptor 4)
- CASP3 (caspase 3)
- ZC3H12A (zinc finger CCCH-type containing 12A)
- ITCH (itchy E3 ubiquitin protein ligase)
- TLR4 (toll like receptor 4)
- IDH1 (isocitrate dehydrogenase (NADP(+)) 1)
- DMD (dystrophin)

Set: Enolase deficiency type 1
